Organism: Drosophila melanogaster
Source: Gene Ontology annotations
Aspect: biological process
Evidence codes: IEA electronic annotation

Genes annotated directly: involved in, IEA (22):
amd, bb8, CG10184, CG17109, CG17110, CG6428, CG6465, CG6726, CG6733, CG6738, CG7560, CG8526, Ddc, Gdh, Got1, Got2, Hdc, r, Tat, Tdc1, Tdc2, v

Further genes annotated to more specific terms (148):
- Shmt (Serine hydroxymethyl transferase)
- Oat (Ornithine aminotransferase precursor)
- TrpRS (Tryptophanyl-tRNA synthetase)
- Sam-S (S-adenosylmethionine Synthetase)
- l(3)72Dr (lethal (3) 72Dr)
- CG6638 (uncharacterized protein)
- bur (burgundy)
- P5CDh1 (delta-1-Pyrroline-5-carboxylate dehydrogenase 1)
- Cbs (Cystathionine beta-synthase)
- CG5214 (uncharacterized protein)
- LysRS (Lysyl-tRNA synthetase)
- CG1640 (uncharacterized protein)
- Echs1 (Enoyl-CoA hydratase, short chain 1)
- SerRS-m (Seryl-tRNA synthetase, mitochondrial)
- su(r) (suppressor of rudimentary)
- GluProRS (Glutamyl-prolyl-tRNA synthetase)
- scu (scully)
- Gad1 (Glutamic acid decarboxylase 1)
- GlnRS (Glutaminyl-tRNA synthetase)
- Argl (Argininosuccinate lyase)
- GatC (Glutamyl-tRNA amidotransferase, subunit C)
- CG9674 (uncharacterized protein)
- l(3)72Dp (lethal (3) 72Dp)
- LKRSDH (Lysine ketoglutarate reductase/saccharopine dehydrogenase)
- ple (pale)
- Ass (Argininosuccinate synthase)
- Dld
- Gabat (gamma-aminobutyric acid transaminase)
- arg (arginase)
- Daao2 (D-amino acid oxidase 2)
- Prat2 (Phosphoribosylamidotransferase 2)
- Hmgcl (3-Hydroxymethyl-3-methylglutaryl-CoA lyase)
- Mccc1 (Methylcrotonoyl-CoA carboxylase 1)
- Aldh7A1 (Aldehyde dehydrogenase 7 family member A1)
- AhcyL2 (Adenosylhomocysteinase like 2)
- hgo (homogentisate 1,2-dioxygenase)
- Faa (Fumarylacetoacetase)
- Hn (Henna)
- Tdh (L-threonine dehydrogenase)
- CG11596 (uncharacterized protein)
- aay (astray)
- TyrRS-m (Tyrosyl-tRNA synthetase, mitochondrial)
- BckdhA (Branched chain keto acid dehydrogenase E1 subunit alpha)
- LeuRS-m (Leucyl-tRNA synthetase, mitochondrial)
- CG11899 (uncharacterized protein)
- alpha-PheRS (Phenylalanyl-tRNA synthetase, alpha-subunit)
- TyrRS (Tyrosyl-tRNA synthetase)
- CG11134 (uncharacterized protein)
- AlaRS-m (Alanyl-tRNA synthetase, mitochondrial)
- ArgRS-m (Arginyl-tRNA synthetase, mitochondrial)
- e (ebony)
- GluRS-m (Glutamyl-tRNA synthetase, mitochondrial)
- Dark (Death-associated APAF1-related killer)
- CG9547 (uncharacterized protein)
- Agxt (Alanine-glyoxylate aminotransferase)
- LeuRS (Leucyl-tRNA synthetase)
- IleRS (Isoleucyl-tRNA synthetase)
- CG8778 (uncharacterized protein)
- Gfat2 (Glutamine:fructose-6-phosphate aminotransferase 2)
- CG11241 (uncharacterized protein)
- PheRS-m (Phenylalanyl-tRNA synthetase, mitochondrial)
- Sardh (Sarcosine dehydrogenase)
- ppl (pumpless)
- P5cr (Pyrroline 5-carboyxlate reductase)
- TrpRS-m (Tryptophanyl-tRNA synthetase, mitochondrial)
- AsnRS (Asparaginyl-tRNA synthetase)
- BckdhB (Branched chain keto acid dehydrogenase E1 subunit beta)
- GstZ1 (Glutathione S transferase Z1)
- Cth (Cystathionine gamma-lyase)
- IleRS-m (Isoleucyl-tRNA synthetase, mitochondrial)
- Hpd (4-hydroxyphenylpyruvate dioxygenase)
- CysRS-m (Cysteinyl-tRNA synthetase, mitochondrial)
- Enoph (Enolase-phosphatase)
- KFase (Kynurenine formamidase)
- CG1440 (uncharacterized protein)
- ValRS (Valyl-tRNA synthetase)
- Daao1 (D-amino acid oxidase 1)
- GLS (Glutaminase)
- AsnRS-m (Asparaginyl-tRNA synthetase, mitochondrial)
- CG3999 (uncharacterized protein)
- Ahcy (Adenosylhomocysteinase)
- ThrRS (Threonyl-tRNA synthetase)
- CG5493 (uncharacterized protein)
- CG1764 (uncharacterized protein)
- Ctps (CTP synthase)
- pyd3 (pyd3)
- ValRS-m (Valyl-tRNA synthetase, mitochondrial)
- AspRS (Aspartyl-tRNA synthetase)
- CG17896 (uncharacterized protein)
- Mccc2 (Methylcrotonoyl-CoA carboxylase 2)
- CG10621 (uncharacterized protein)
- Gcat (Glycine C-acetyltransferase)
- Gnmt (Glycine N-methyltransferase)
- Prat (Phosphoribosylamidotransferase)
- ProRS-m (Prolyl-tRNA synthetase, mitochondrial)
- CG1544 (uncharacterized protein)
- P5CDh2 (delta-1-Pyrroline-5-carboxylate dehydrogenase 2)
- AsnS (Asparagine synthetase)
- cd (cardinal)
- Gs2 (Glutamine synthetase 2)
- Mtap (Methylthioadenosine phosphorylase)
- CG8097 (uncharacterized protein)
- AlaRS (Alanyl-tRNA synthetase)
- CysRS (Cysteinyl-tRNA synthetase)
- GatB (Glutamyl-tRNA amidotransferase, subunit B)
- CG3902 (uncharacterized protein)
- MetRS-m (Methionyl-tRNA synthetase, mitochondrial)
- cn (cinnabar)
- CRMP (Collapsin Response Mediator Protein)
- SerRS (Seryl-tRNA synthetase)
- P5CS (Delta[1]-pyrroline-5-carboxylate synthase)
- Bhmt (Betaine-homocysteine S-methyltransferase)
- Nos (Nitric oxide synthase)
- Acat1 (Acetyl-CoA acetyltransferase 1)
- GatA (Glutamyl-tRNA amidotransferase, subunit A)
- CG15093 (uncharacterized protein)
- CG7860 (uncharacterized protein)
- ArgRS (Arginyl-tRNA synthetase)
- CG14882 (uncharacterized protein)
- Slimp (Seryl-tRNA synthetase-like insect mitochondrial protein)
- b (black)
- Nadsyn (NAD synthetase)
- MetRS (Methionyl-tRNA synthetase)
- Hibch (3-hydroxyisobutyryl-CoA hydrolase)
- GstZ2 (Glutathione S transferase Z2)
- P5cr-2 (Pyrroline-5-carboxylate reductase-like 2)
- CG6415 (uncharacterized protein)
- AspRS-m (Aspartyl-tRNA synthetase, mitochondrial)
- beta-PheRS (Phenylalanyl-tRNA synthetase, beta-subunit)
- GlyRS (Glycyl-tRNA synthetase)
- HisRS (Histidyl-tRNA synthetase)
- Dbct (Dihydrolipoamide branched chain transacylase E2)
- CG5805 (uncharacterized protein)
- CG11334 (uncharacterized protein)
- CG6287 (uncharacterized protein)
- AhcyL1 (Adenosylhomocysteinase like 1)
- Ssadh (Succinic semialdehyde dehydrogenase)
- CG10802 (uncharacterized protein)
- Gfat1 (Glutamine:fructose-6-phosphate aminotransferase 1)
- Trhn (Tryptophan hydroxylase neuronal)
- Srr (Serine racemase)
- CG31115 (uncharacterized protein)
- Sps2 (Selenophosphate synthetase 2)
- slgA (sluggish A)
- Bcat
- Aasdh (Aminoadipate-semialdehyde dehydrogenase)
- Gs1 (Glutamine synthetase 1)
- Adi1 (Acireductone dioxygenase 1)

GO term: amino acid metabolic process
The chemical reactions and pathways involving amino acids, carboxylic acids containing one or more amino groups.
Identifier: GO:0006520
Synonyms: cellular amino acid metabolic process; cellular amino acid metabolism
Parent terms: is a primary metabolic process
Child terms with annotated genes: arginine metabolic process (6); aspartate metabolic process (2); glutamate metabolic process (13); amino acid biosynthetic process (40); amino acid catabolic process (66); aromatic amino acid metabolic process (15); branched-chain amino acid metabolic process (18); carnosine metabolic process (1); amino acid activation (43); proteinogenic amino acid metabolic process (104); non-proteinogenic amino acid metabolic process (28)
